Organism: Bos taurus
Source: Gene Ontology annotations
Aspect: biological process
Evidence codes: IBA biological aspect of ancestor; IEA electronic annotation

Genes annotated directly (2):
- NUDT12 (nudix hydrolase 12): involved in, IEA; IBA
- NUDT17 (nudix hydrolase 17): involved in, IBA

GO term: NADP+ catabolic process
The chemical reactions and pathways resulting in the breakdown of nicotinamide adenine dinucleotide phosphate (NADP+), a coenzyme that interconverts with its reduced form, NADPH, in many redox and biosynthetic reactions.
Identifier: GO:0006742
Synonyms: NADP (oxidized) catabolic process; NADP (oxidized) catabolism; NADP (reduced) catabolic process; NADP (reduced) catabolism; NADP breakdown; NADP catabolic process
Parent terms: is a purine nucleotide catabolic process; is a NADP+ metabolic process; is a pyridine nucleotide catabolic process
